Gene list: il2rbeta
Species: Homo sapiens
Database: Harmonizome dataset GeneRIF Biological Term Annotations
Set type: biological term
Association: gene-biological term associations from literature-supported statements describing functions of genes
Measurement: association by literature curation

Genes (13):
- EGR1 (early growth response 1)
- IL9R (interleukin 9 receptor)
- HGS (hepatocyte growth factor-regulated tyrosine kinase substrate)
- IL2RA (interleukin 2 receptor subunit alpha)
- LGALS1 (galectin 1)
- ZNF300 (zinc finger protein 300)
- IL6ST (interleukin 6 cytokine family signal transducer)
- IL2RB (interleukin 2 receptor subunit beta)
- IL15 (interleukin 15)
- IL2 (interleukin 2)
- JAK1 (Janus kinase 1)
- IL2RG (interleukin 2 receptor subunit gamma)
- GNLY (granulysin)
